Organism: Homo sapiens
Source: Comparative Toxicogenomics Database

Marker or mechanism genes (12):
- BRCA1 (BRCA1 DNA repair associated): PMID 15894690
- CD40LG (CD40 ligand): PMID 27634759
- DDX11 (DEAD/H-box helicase 11): PMID 25561740
- DFFB (DNA fragmentation factor subunit beta): PMID 31401084
- EHMT2 (euchromatic histone lysine methyltransferase 2): PMID 29391238
- EZH2 (enhancer of zeste 2 polycomb repressive complex 2 subunit): PMID 29391238
- GSTM1 (glutathione S-transferase mu 1): PMID 27406225
- H2AX (H2A.X variant histone): PMID 26231820
- IL4 (interleukin 4): PMID 27634759
- MYC (MYC proto-oncogene, bHLH transcription factor): PMID 25933419
- NIPBL (NIPBL cohesin loading factor): PMID 35435490
- SUV39H1 (SUV39H1 histone lysine methyltransferase): PMID 29391238

Therapeutic target genes (3):
- CAT (catalase): PMID 25172298
- CDKN2B-AS1 (CDKN2B and CDKN2A antisense cis and trans regulatory RNA 1): PMID 28117929
- NFE2L2 (NFE2 like bZIP transcription factor 2): PMID 27774770

Disease: Chromosome Breakage
Identifier: MESH:D019457
